Gene list: PMC3023029__F2
Species: Homo sapiens
Database: Harmonizome dataset PFOCR Pathway Figure Associations 2024
Description: Intracellular transport pathway of Shiga toxin (Pathway Figure Optical Character Recognition, )
Study: PMC3023029
Link: https://pfocr.wikipathways.org/figures/PMC3023029__F2.html
Set type: pathway
Association: protein-pathway associations extracted from figures in published literature
Measurement: association by literature curation

Genes (14):
- CDC42 (cell division cycle 42)
- EHD3 (EH domain containing 3)
- SYK (spleen associated tyrosine kinase)
- ARHGAP21 (Rho GTPase activating protein 21)
- VAMP3 (vesicle associated membrane protein 3)
- RAB6A (RAB6A, member RAS oncogene family)
- RAB43 (RAB43, member RAS oncogene family)
- SNX1 (sorting nexin 1)
- VTI1A (vesicle transport through interaction with t-SNAREs 1A)
- ARL1 (ARF like GTPase 1)
- SNX8 (sorting nexin 8)
- RAB33B (RAB33B, member RAS oncogene family)
- YKT6 (YKT6 vesicular SNARE protein)
- SNX2 (sorting nexin 2)
